# maintenance of Golgi location (GO:0051684)

Organism: Homo sapiens
Source: miEAA, GO Annotations indirect mature

microRNAs (86):
- hsa-miR-1247-3p
- hsa-miR-1277-5p
- hsa-miR-1285-3p
- hsa-miR-1292-3p
- hsa-miR-130b-3p
- hsa-miR-15a-5p
- hsa-miR-15b-5p
- hsa-miR-16-5p
- hsa-miR-1827
- hsa-miR-183-5p
- hsa-miR-190a-3p
- hsa-miR-1910-3p
- hsa-miR-192-5p
- hsa-miR-195-5p
- hsa-miR-203a-3p
- hsa-miR-203a-5p
- hsa-miR-205-5p
- hsa-miR-21-5p
- hsa-miR-2116-5p
- hsa-miR-215-5p
- hsa-miR-22-5p
- hsa-miR-24-3p
- hsa-miR-26b-5p
- hsa-miR-301a-3p
- hsa-miR-3182
- hsa-miR-3187-5p
- hsa-miR-32-5p
- hsa-miR-335-5p
- hsa-miR-33a-5p
- hsa-miR-361-3p
- hsa-miR-3612
- hsa-miR-3664-3p
- hsa-miR-3929
- hsa-miR-4284
- hsa-miR-4327
- hsa-miR-4432
- hsa-miR-4433a-3p
- hsa-miR-4478
- hsa-miR-4486
- hsa-miR-4505
- hsa-miR-4522
- hsa-miR-4537
- hsa-miR-455-3p
- hsa-miR-4649-3p
- hsa-miR-4649-5p
- hsa-miR-4659a-3p
- hsa-miR-4659b-3p
- hsa-miR-4677-5p
- hsa-miR-4695-5p
- hsa-miR-4722-5p
- hsa-miR-4744
- hsa-miR-4768-3p
- hsa-miR-485-5p
- hsa-miR-5001-3p
- hsa-miR-5011-5p
- hsa-miR-510-5p
- hsa-miR-512-5p
- hsa-miR-5189-5p
- hsa-miR-520d-5p
- hsa-miR-524-5p
- hsa-miR-564
- hsa-miR-5787
- hsa-miR-589-3p
- hsa-miR-612
- hsa-miR-615-3p
- hsa-miR-6499-3p
- hsa-miR-650
- hsa-miR-6511a-5p
- hsa-miR-6512-3p
- hsa-miR-6516-5p
- hsa-miR-661
- hsa-miR-665
- hsa-miR-6720-5p
- hsa-miR-6729-5p
- hsa-miR-6808-5p
- hsa-miR-6849-3p
- hsa-miR-6860
- hsa-miR-6884-5p
- hsa-miR-6893-5p
- hsa-miR-7160-5p
- hsa-miR-766-3p
- hsa-miR-7977
- hsa-miR-92a-3p
- hsa-miR-92b-3p
- hsa-miR-939-3p
- hsa-miR-940
